# Encephalomyelitis autoimmune experimental

Organism: Rattus norvegicus
Source: miEAA, MNDR precursor

microRNAs (24):
rno-let-7b, rno-let-7d, rno-let-7e, rno-let-7i, rno-mir-1, rno-mir-127, rno-mir-132, rno-mir-133a, rno-mir-140, rno-mir-143, rno-mir-146a, rno-mir-146b, rno-mir-196c, rno-mir-199a, rno-mir-21, rno-mir-210, rno-mir-223, rno-mir-224, rno-mir-25, rno-mir-369, rno-mir-541, rno-mir-872, rno-mir-92b, rno-mir-93
